Structure: linker cell
Species: Caenorhabditis elegans
Database: WormBase anatomy annotations
Description: male gonad cell, leads gonad during morphogenesis and initiates union with cloaca
Identifier: WBbt:0005062
Parent terms: is a male gonadal cell; part of male gonad

Genes expressed here (18):
- dmd-3 (Doublesex- and mab-3-related transcription factor dmd-3): WBPaper00031953; WBPaper00066894
- efa-6 (Exchange factor for Arf-6): WBPaper00055285
- gon-1 (A disintegrin and metalloproteinase with thrombospondin motifs gon-1;Peptidase M12B domain-containing protein): WBPaper00003556
- him-4 (EGF-like domain-containing protein;Ig-like domain-containing protein): WBPaper00004627
- hlh-12 (Helix-loop-helix protein hlh-12): WBPaper00030804
- lag-2 (Protein lag-2): WBPaper00005116
- lin-29 (C2H2-type domain-containing protein;Zinc finger transcription factor lin-29): WBPaper00003403
- lnkn-1 (Protein linkin): WBPaper00046064
- mab-20 (Semaphorin-2A): WBPaper00003939
- mab-3 (Protein male abnormal 3): WBPaper00066894
- mig-2 (Ras-related C3 botulinum toxin substrate 1;Signal recognition particle protein): WBPaper00035457
- nhr-67 (Nuclear hormone receptor family member nhr-67): WBPaper00029327; WBPaper00049955
- pqn-41 (Polyglutamine-repeat protein pqn-41): WBPaper00040855
- rme-4 (UDENN domain-containing protein): WBPaper00055285
- sek-1 (Dual specificity mitogen-activated protein kinase kinase sek-1): WBPaper00040855
- ten-1 (EGF-like domain-containing protein;Teneurin-1;Tox-GHH domain-containing protein): WBPaper00025239
- unc-5 (Netrin receptor unc-5): WBPaper00003924; WBPaper00035457
- zmp-1 (Matrix metalloproteinase-A): WBPaper00035457

Genes expressed here: WBPaper00041549 (12):
him-1, sphk-1, srx-45, pkc-1, arx-7, srsx-18, glr-2, gar-3, acr-16, smc-4, yif-1, msp-3

Genes expressed here: WBPaper00049355 (7):
- bar-1 (Beta-catenin/armadillo-related protein 1)
- cul-3 (Cullin family profile domain-containing protein;Cullin neddylation domain-containing protein;Cullin-3)
- let-70 (Ubiquitin-conjugating enzyme E2 2)
- lin-17 (Frizzled-4)
- mig-5 (Segment polarity protein dishevelled homolog mig-5)
- rbx-1 (RING-box protein 1)
- wrm-1 (Armadillo repeat-containing protein wrm-1)

Genes expressed here: WBPaper00049955 (4):
eor-1, nob-1, set-16, swd-2.2
